Organism: Mus musculus
Source: Alliance of Genome Resources disease annotations
Evidence codes: IEA electronic annotation

Associated genes (1):
- H2-Ab1 (histocompatibility 2, class II antigen A, beta 1): implicated via orthology, IEA based on HLA-DQB1 (Hsa)

Further genes annotated to more specific terms (8):
Lpin2, Il1rn, Tlr4, Rela, Il1r1, Crp, Tlr2, Pstpip2

Disease: osteomyelitis
A bone inflammation disease that has material basis in infection located in bone or located in bone marrow.
Identifier: DOID:1019
Synonyms: osteomyelitides
Parent terms: is a bacterial infectious disease; is a fungal infectious disease; is a bone inflammation disease; is a Inflammation; is a Infectious Bone Diseases
Child terms with annotated genes: mastoiditis (4); chronic recurrent multifocal osteomyelitis (4)
